Gene set: BL1834 (CAMK4)
Species: Homo sapiens
Database: Harmonizome dataset NURSA Protein Complexes
Set type: protein complex
Association: protein-protein complex associations by identification of protein in complex recovered using IP-MS
Measurement: protein complex by immuno-precipitation followed by mass spectrometry

Genes (56):
ABI2, ACTG2, ARHGAP6, CALML3, CDK4, CEP350, CIMAP2, CLTCL1, CYFIP1, DCD, DDX17, DENND2D, DNAH2, DSP, EEF1A2, ESCO2, EXOSC9, FLNA, GET3, HELB, HNRNPU, HSPA1B, HSPA1L, HSPA2, HSPA5,
HSPA6, HSPA8, HSPB1, IGBP1, JUP, KIRREL2, MAP4, MTM1, NME8, NUCLEOLIN, NUMA1, PCBP1, PEX13, POLDIP3, PRPF19, RAB38, RPL8, RPLP0, RPS2, RPS4Y1, SACK1G, SH3PXD2B, TARDBP, TKTL1, TOP2A,
TUBA3E, TUBB, TUBB2A, TUBB4B, XRCC6, ZC3H7B
